Organism: Macaca mulatta
Source: Gene Ontology annotations
Aspect: molecular function
Evidence codes: IEA electronic annotation

Genes annotated directly (1):
- GRIK2 (glutamate ionotropic receptor kainate type subunit 2): enables, IEA

Further genes annotated to more specific terms (1):
- SLC17A7 (solute carrier family 17 member 7)

GO term: extracellularly glutamate-gated ion channel activity
Enables the transmembrane transfer of an ion by a channel that opens when glutamate is bound by the channel complex or one of its constituent parts on the extracellular side of the plasma membrane.
Identifier: GO:0005234
Synonyms: extracellular-glutamate-gated ion channel activity
Parent terms: is a excitatory extracellular ligand-gated monoatomic ion channel activity
Child terms with annotated genes: extracellularly glutamate-gated chloride channel activity (1)
